Organism: Homo sapiens
Source: Harmonizome dataset Pathway Commons Protein-Protein Interactions
Set type: interacting protein
Association: protein-protein associations from low-throughput or high-throughput protein-protein interaction data
Measurement: association by data aggregation

Genes (17):
HDAC1, SMAD4, ID2, FOXH1, TBX5, KDM6A, TBX2, CSNK2A1, TLE1, CAMTA2, HIPK1, HIPK2, ID1, GATA4, SRF, ID3, JARID2

Set: NKX2-5
NK2 homeobox 5. This gene encodes a homeobox-containing transcription factor. This transcription factor functions in heart formation and development. Mutations in this gene cause atrial septal defect with atrioventricular conduction defect, and also tetralogy of Fallot, which are both heart malformation diseases. Mutations in this gene can also cause congenital hypothyroidism non-goitrous type 5, a non-autoimmune condition. Alternative splicing results in multiple transcript variants. [provided by RefSeq, Oct 2009] (NCBI Entrez Gene Database, 1482)
Link: http://www.ncbi.nlm.nih.gov/gene/1482
